Disease: Rh isoimmunization
Species: Xenopus laevis
Database: Alliance of Genome Resources disease annotations
Identifier: DOID:4175
Synonyms: maternal alloimmunization; pregnancy induced alloimmunization; Rh incompatibility affecting management of mother
Parent terms: is a blood group incompatibility; is a hematopoietic system disease
Evidence codes: IEA electronic annotation

Associated genes (1):
- rhd.S (Rh blood group D antigen S homeolog): implicated via orthology, IEA based on RHD (Hsa)
